Phenotype: long mitotic spindle during anaphase
Species: Schizosaccharomyces pombe
Database: PomBase single-locus phenotype annotations
Description: A spindle phenotype in which the mitotic spindle is longer than normal during anaphase.
Identifier: FYPO:0004438
Synonyms: elongated mitotic spindle during anaphase; increased mitotic spindle length during anaphase; long bipolar mitotic spindle during anaphase; long mitotic spindle during anaphase during vegetative growth; long mitotic spindles during anaphase; long spindle during anaphase of mitosis
Parent terms: is a long mitotic spindle
Child terms with annotated genes: long mitotic spindle during anaphase A (3)

Genes whose perturbation gives this phenotype (1):
- asp1 (inositol hexakisphosphate kinase/inositol pyrophosphate synthase): asp1-D333A (amino_acid_mutation, Not assayed or wild type, microscopy) PMID:27697865

Further genes annotated to more specific terms (3):
- klp5 (kinesin-8 family plus-end directed microtubule motor Klp5)
- mis12 (MIS12/MIND complex Mis12)
- mis6 (centromere connector protein mis6)
